Compound: WAY-334248
Species: Homo sapiens
Database: Probes & Drugs

Targets (6):
- MAPT (microtubule associated protein tau): biochemical pActivity 4.95
- ALDH1A1 (aldehyde dehydrogenase 1 family member A1): biochemical pActivity 4.4
- AMPC: biochemical pActivity 5.25
- LMNA (lamin A/C): biochemical pActivity 5.0
- PTPN11 (protein tyrosine phosphatase non-receptor type 11): biochemical pActivity 6.55
- RORC (RAR related orphan receptor C): biochemical pActivity 5.5
